# PMC5466984-Table 2.XLSX-ATB-HC-DOWN-Unnamed 1

Organism: Homo sapiens
Source: Enrichr library Rummagene signatures
Set type: gene sets mined from supplementary tables of open-access papers
Resource: https://rummagene.com/

Labelled down (1198):
ABHD12, ABTB1, ACER1, ACRBP, ACTB, ACTR3B, ACY1, ADCY7, ADGRE2, ADGRE5, ADM, ADRB1, AGBL2, AHNAK2, AJM1, AKAP4, AKAP7, AKAP8L, AKR1E2, ALG13, ALKAL1, ALOX5, ALPG, ALPI, ALPP,
AMBRA1, AMOTL2, ANGPTL4, ANKLE1, ANKRD24, ANO9, ANTXRL, ANXA3, AP4S1, AP5B1, APEX1, APOA1, APOBR, APOL1, APOL2, APTX, AQP12A, AQP12B, ARF4, ARF6, ARHGAP25, ARHGAP8, ARHGDIA, ARHGEF9, ARID5A,
ARL6IP4, ARMC7, ARMC8, ARSB, ART5, ASB10, ASCC1, ASCL2, ASNS, ASPDH, ASXL3, ATF4, ATG10, ATG4B, ATL3, ATN1, ATOH1, ATP2A3, ATP6AP1, ATP6V1H, ATXN7L3, AWAT2, AZIN1, B2M, BAIAP3,
BAP1, BARX1, BASP1, BATF2, BATF3, BCAM, BCL2A1, BCL2L1, BCL9L, BEGAIN, BHLHA15, BHLHA9, BICDL1, BICDL2, BIN3, BLOC1S3, BOK, BORCS6, BORCS8, BPIFB4, BRAT1, BRME1, BRPF1, BSG, BTBD2,
C1QL4, C1QTNF12, C2CD2L, C2CD4C, C2CD4D, CA7, CACNG7, CALR, CAMK2N2, CAPN15, CARD10, CARD19, CARD9, CARHSP1, CAVIN2, CBX4, CBX7, CBX8, CCDC117, CCDC184, CCDC185, CCDC200, CCDC71L, CCDC74A, CCDC74B,
CCDC85B, CCDC90B, CCDC97, CCL18, CCL3, CCL3L1, CCL3L3, CCL4, CCL4L1, CCL4L2, CCL5, CCNG1, CCNO, CCR10, CD247, CD300C, CD37, CD48, CD74, CDC42BPB, CDC42EP4, CDCA5, CDH22, CDH24, CDHR2,
CDIPT, CDK16, CDK18, CDK5R2, CDK8, CDK9, CDKN1B, CDKN1C, CDKN2C, CDR2L, CDX2, CEACAM1, CEACAM3, CEACAM4, CEACAM5, CEACAM6, CEACAM7, CEBPA, CEBPB, CEBPD, CELSR2, CENPB, CEP250, CEP295NL, CERCAM,
CFAP184, CFAP410, CFAP73, CFP, CGB1, CGB2, CGB3, CGB5, CGB7, CGB8, CHD6, CHMP2A, CHRNA4, CHST8, CHTF18, CIAO2B, CIBAR2, CIC, CIRBP, CITED2, CITED4, CKB, CLDN3, CLDN9, CLEC11A,
CLIP2, CLPP, CLPTM1, CMTM2, CNGA2, CNN1, CNN2, CNOT8, COASY, COBLL1, COL16A1, COMMD4, COMMD7, CORO1A, CORT, COTL1, COX17, COX4I2, COX6B2, COX7A1, CPLANE2, CPOX, CRABP1, CRACDL, CRBN,
CRIP2, CSAD, CSGALNACT1, CSRNP1, CTDSP1, CTF1, CTSA, CTU1, CTXN1, CUTA, CYP2W1, CYP4F11, CYP4F12, CYP4F2, CYP4F22, CYTH2, DACH1, DACT1, DAD1, DAND5, DBI, DBP, DCUN1D5, DDX39A, DENND6B,
DESI2, DGKZ, DHRS4, DHRS4L1, DHRS4L2, DHX8, DIO1, DIO2, DLGAP3, DLGAP4, DMRTC2, DMTN, DNASE1L1, DNPH1, DOK3, DOK7, DPM3, DRAP1, DRD4, DSN1, DTYMK, DUSP2, DUSP5, DUSP9, DYNC1LI1,
DYRK1A, DYRK1B, E2F2, ECH1, ECHDC3, EEF1A1, EEF1A1P5, EFNB1, EHD2, EID2, EIF1, EIF3G, EIF3K, EIF3L, EIF4H, ELK3, ELN, EML3, EMX1, EMX2, EN2, ENHO, ENO3, ENTPD8, EOLA1,
EOLA2, EPB41L1, EPOP, EPS8L1, EPS8L2, ERICH5, ERICH6, ESPN, ETS2, ETV3L, ETV4, EXOG, FAHD1, FAM110A, FAM131C, FAM167B, FAM174C, FAM185A, FAM20C, FAM219B, FAM43A, FAM53C, FAM76A, FAM89B, FASN,
FASTK, FBRSL1, FBXL12, FBXL18, FBXO33, FCAMR, FCGRT, FCRLB, FERMT1, FFAR3, FGD3, FGF16, FGF3, FGFR3, FIS1, FLT3LG, FNDC4, FNIP1, FOSL1, FOXB2, FOXD1, FOXD2, FOXD4, FOXD4L1, FOXD4L3,
FOXD4L4, FOXD4L5, FOXD4L6, FOXE3, FOXL2, FRAT2, FRMD8, FRMD8P1, FST, FTH1, FTL, FXYD5, FYTTD1, FZD2, FZD9, G0S2, GABARAP, GADD45B, GALNS, GAMT, GARIN4, GET3, GFY, GGN, GGT5,
GHSR, GIPC3, GJB1, GJC2, GLIS2, GLUL, GMIP, GNA11, GNG11, GOLM2, GOLPH3, GPC2, GPR101, GPR150, GPR42, GPR83, GPR88, GPX1, GRB10, GRB2, GRIN2D, GRWD1, GSDMA, GSTP1, GSX1,
GTF2I, GTF2IRD2, GTF2IRD2B, GZF1, H1-0, H1-10, H1-7, H2AC4, H2AC8, H2AX, H3-3A, H3-5, H3C13, H3C14, H3C15, H3C2, H4C1, H4C11, H4C12, H4C13, H4C14, H4C15, H4C16, H4C2, H4C3,
H4C4, H4C5, H4C6, H4C8, H4C9, HACL1, HAND1, HBA1, HBA2, HBB, HBD, HDAC10, HDAC2, HDGF, HDHD5, HES7, HEXIM1, HGFAC, HIRIP3, HMGA1, HOXB7, HOXB8, HOXD9, HRAS, HSPA12B,
HSPA8, HSPB1, HTRA3, HYOU1, IBSP, ICAM5, IDH3B, IER2, IER3, IER5, IER5L, IFI27, IFI27L1, IFI27L2, IGFBP6, IL18BP, IL1RAPL2, IL23A, IMPA2, INAFM1, INAVA, INO80B, INO80C, INSM1, IRF2BP1,
IRF2BPL, IRGC, IRX3, IRX5, ITGAL, IVL, JMJD8, JPT1, JRK, JUN, JUND, KANK2, KAT14, KCMF1, KCNE3, KCNG2, KCNIP3, KCNN4, KCNT2, KCTD11, KDELR1, KDM6B, KHNYN, KIAA0930, KIF17,
KIFC2, KLF1, KLF4, KLF6, KLHDC7B, KLHL22, KLHL33, KLHL8, KLK1, KLK4, KNOP1, KRCC1, KRI1, KRT79, KRT9, KRTAP1-1, KRTAP1-3, KRTAP1-4, KRTAP1-5, KRTAP26-1, LAD1, LANCL2, LAT2, LBH, LCE1B,
LCE1C, LCE1E, LCE1F, LDOC1, LGMN, LHB, LHX1, LIMD2, LMAN2, LMNB1, LMNB2, LMO2, LMTK1, LMTK3, LRCH4, LRFN1, LRPAP1, LRRC25, LRRC45, LRRC8A, LRRCC1, LTB, LTBP2, LUC7L2, LY6E,
LY6H, LY6K, LY6L, LYL1, LYPD3, LYPD4, LYRM9, MAB21L2, MAD2L2, MAF, MAFF, MAFG, MAGIX, MAP1LC3A, MAP3K6, MAP3K7CL, MAPKAPK2, MARCKS, MARCKSL1, MARK2, MATK, MBNL1, MCRIP1, MCRIP2, MCRS1,
MDC1, MDM4, MED11, MED12, MED16, MED29, MEF2D, MEOX2, MEPCE, MESP1, METTL1, METTL25B, METTL26, MEX3B, MEX3D, MFN2, MFSD2A, MGMT, MICAL3, MID1IP1, MIDN, MIS18BP1, MKI67, MKNK2, MLH1,
MLKL, MLXIPL, MMP24, MPIG6B, MPV17L2, MPZ, MRFAP1, MRFAP1L1, MRGPRE, MROH6, MSI1, MSRB1, MT-CYB, MT-ND1, MT1X, MT2A, MT3, MTHFR, MTPN, MTRES1, MUL1, MVD, MXD3, MXI1, MYADM,
MYBL2, MYL12A, MYL12B, MYL4, MYO18A, NAGK, NAT9, NCOA4, NCS1, NDUFB4, NECAB2, NEDD1, NEFH, NEFM, NEK7, NELFE, NEUROD1, NEUROD2, NFIC, NFIX, NFKBIA, NGB, NHEJ1, NIBAN2, NINJ1,
NKX2-2, NKX2-5, NKX3-2, NKX6-1, NKX6-2, NKX6-3, NLGN2, NLRP6, NLRX1, NMB, NME4, NMI, NOG, NOLC1, NOP53, NPW, NRARP, NRGN, NRSN2, NTF3, NTSR1, NUCLEOLIN, NUDT16L1, NUDT22, NUDT9,
NUP205, NXPH1, OAF, OAZ1, ODAD2, OFD1, OLFM2, OLIG1, OR10H1, OR10H2, OR10H5, OR51D1, OR5B21, OSBP, OST4, OTX1, PACSIN2, PAIP1, PALB2, PALM, PASD1, PAX1, PBDC1, PCNX3, PCSK1,
PCSK4, PDE6D, PDE7A, PDLIM2, PDSS2, PDZD7, PEMT, PF4, PF4V1, PFN1, PGA3, PGA4, PGA5, PGAP2, PHB2, PHF12, PHOSPHO1, PICALM, PIDD1, PIF1, PIGF, PIGQ, PIK3R2, PIM2, PIN1,
PITX3, PKIG, PKN1, PKN3, PKP4, PLA2G4F, PLB1, PLBD2, PLCB4, PLCD3, PLEC, PLEKHG6, PLEKHH3, PLPP3, PLPP4, PLPPR3, PNCK, PNKD, PNRC1, PODNL1, PODXL2, POGLUT1, POLR1A, POLR2E, POLR2M,
POLRMT, POM121, POM121B, POM121C, POU3F1, PPBP, PPM1F, PPM1G, PPM1N, PPP1R14B, PPP1R15A, PPP1R18, PPY, PRCC, PRCD, PRDM4, PRDX6, PRMT1, PROCA1, PRPF38B, PRPSAP1, PRR12, PRR35, PRRT2, PSD,
PSG1, PSG3, PSG4, PSG6, PSG7, PSG8, PSG9, PSMA1, PSMD8, PSRC1, PSTPIP1, PTBP1, PTCH2, PTDSS2, PTP4A3, PTPN11, PTPN23, PTPN4, PTPN6, RAB10, RAB1B, RAB1C, RAB20, RAB5A, RAB7A,
RABAC1, RABL3, RACK1, RAD9A, RALY, RAPGEF1, RARRES2, RASD1, RASGEF1C, RASSF1, RBL1, RBMXL2, RBPJL, RCBTB1, RCVRN, REEP2, REEP4, RELL2, RELT, REPIN1, RFX1, RGS10, RGS14, RGS18, RGS20,
RHBDF1, RHBDL1, RHBG, RHOB, RHOG, RILP, RIMS1, RIPK4, RLN1, RLN2, RNASEK, RNF139, RNF14, RNF166, RNF187, RNF19A, RNF19B, RNF215, RNF223, RNF225, RNF44, RNF5, ROGDI, ROM1, ROPN1L,
RPL10A, RPL11, RPL14, RPL18, RPL19, RPL23, RPL34, RPL36, RPL8, RPLP0, RPLP0P6, RPN1, RPS11, RPS19BP1, RPS2, RPS20, RPS21, RPS6, RPS6KA4, RPS6KL1, RPS9, RRM1, RRM2B, RRP1B, RSPH10B,
RSPH10B2, RSPH4A, RSU1, RTKN, RTL8A, RTL8B, RTL8C, RUMY1, RUMY2, RUMY3, RUMY4, RXFP4, S1PR4, SAMD10, SAMD11, SAMD15, SAPCD2, SASH3, SAT1, SAXO2, SBDS, SBK3, SCAMP3, SCARA3, SCARF1,
SCGB2A1, SCGB2A2, SCN4A, SCRT1, SDCBP, SDF4, SDHC, SDR39U1, SDR42E2, SEC11A, SECTM1, SELENOF, SELENOV, SEMA3B, SEMA3C, SEMA3E, SEMA4A, SEMA5B, SEMA7A, SERINC2, SERPINI1, SERTAD1, SERTAD2, SEZ6L, SFN,
SFTPA1, SFTPA2, SFXN3, SGCE, SH2B2, SH2D6, SH3BGRL, SH3BGRL3, SH3BP1, SH3BP5L, SH3TC1, SHD, SHISAL2B, SHQ1, SIX2, SKOR1, SKOR2, SLC10A4, SLC11A1, SLC12A5, SLC16A5, SLC25A1, SLC25A29, SLC29A1, SLC29A2,
SLC32A1, SLC33A2, SLC35B3, SLC35C1, SLC38A5, SLC39A2, SLC39A9, SLC43A1, SLC4A2, SMG5, SMIM22, SMPD1, SMTNL1, SMYD5, SNCA, SNED1, SNPH, SNRNP70, SNRPC, SNX11, SNX12, SNX18, SNX3, SOCS2, SOD2,
SORBS3, SOX13, SOX14, SOX17, SOX21, SOX4, SPACDR, SPAG8, SPEF1, SPHK2, SPI1, SPNS2, SPRYD3, SRC, SRGAP2, SRGN, SRRM2, SRSF3, SSBP4, SSH3, SSNA1, SSR4, SSTR3, SSTR4, ST3GAL1,
ST3GAL2, ST3GAL6, STAC2, STARD3NL, STAT5A, STBD1, STC2, STK10, STK39, STK40, STMN3, STON1, STON1-GTF2A1L, STPG3, STX16, SULT4A1, SURF6, SUSD6, SYK, SYP, SYT8, TAC4, TACO1, TACSTD2, TAF1,
TAF10, TAF1L, TAF9, TAFA5, TAOK2, TAPBP, TAS1R1, TAS1R3, TBC1D10B, TBC1D31, TBCC, TBKBP1, TBL2, TBX6, TCEAL3, TCEAL5, TCHH, TCHHL1, TECPR1, TEDC1, TGFB1, TH, TIGD5, TIMM17B, TJP2,
TK1, TLCD3B, TLCD4, TLE3, TLX2, TMEM107, TMEM115, TMEM121, TMEM121B, TMEM125, TMEM151A, TMEM158, TMEM170A, TMEM219, TMEM239, TMEM255A, TMEM37, TMEM41A, TMEM92, TMOD4, TMSB4X, TMUB1, TNFAIP2, TNFRSF1A, TNFRSF4,
TOR4A, TP53TG5, TPM2, TPP1, TPRN, TPT1, TPT1P8, TRABD, TRAF3IP3, TRAF7, TRAK2, TREML2, TRH, TRIM46, TRIM75, TRIM8, TRIP10, TRMT61A, TRPM2, TRPM4, TRPS1, TSEN34, TSKS, TSPAN18, TSPAN4,
TSSC4, TSSK6, TTC38, TTC9C, TTLL10, TTYH3, TUBA1A, TULP1, TUSC1, TUSC3, TXNDC16, TXNL1, TYMP, UBA52, UBAC2, UBE2D2, UBE2O, UBE2Q2, UBL3, UBL5, UBXN11, UCHL5, UCN3, UCP2, UFSP1,
UNC13D, UNC5CL, UNC93B1, UNCX, UPF3A, UPK3B, UQCRH, UQCRHL, USF1, USP32, USP35, USP6, UTF1, UTS2R, VAMP2, VAMP5, VEGFA, VGF, VIPAS39, VSTM2A, VSTM2L, WDR20, WFIKKN1, WNT5B, WNT6,
WWTR1, XXYLT1, YBX1, YBX3, YIF1B, YIPF3, YIPF6, YJEFN3, YTHDF2, YTHDF3, YWHAZ, ZAN, ZBTB43, ZBTB7A, ZBTB7B, ZC3H12A, ZCCHC24, ZCCHC3, ZDHHC1, ZNF169, ZNF266, ZNF274, ZNF324, ZNF324B, ZNF335,
ZNF385B, ZNF526, ZNF561, ZNF562, ZNF574, ZNF579, ZNF580, ZNF598, ZNF628, ZNF646, ZNF653, ZNF687, ZNF692, ZNF703, ZNF784, ZNF853, ZNRF1, ZSCAN10, ZSCAN5A, ZSCAN5B, ZSCAN5C, ZSCAN5DP, ZSWIM3

Study: PMC5466984
